Relations of Homo sapiens PLA2G6 in MSigDB transcription factor motif sets, through Pathway Commons

PLA2G6 has its expression controlled by ELK1; MYB; MYC; TCF3.